Postsubiculum
Mus musculus (genes given as human orthologs), Harmonizome dataset Allen Brain Atlas Adult Mouse Brain Tissue Gene Expression Profiles

Set type: tissue
Association: gene-tissue associations by differential expression of gene across tissues
Measurement: gene expression by in situ hybridization

High expression (457):
XRCC3, KCND1, H1-6, H2BC18, RUMY1, MSR1, STC2, PRSS38, RNF212, ATP12A, MYBL1, RBM18, ZNF569, GALE, IL38, POU4F2, TNRC6B, TRMT9B, ENAM, FABP6, KRT36, PDE3B, PKHD1L1, FDX1, TEKT5,
AIRIM, TMEM236, C2CD4C, TMEM221, SLC14A2, DOK5, POLE, VEZF1, ATF7, SIX5, PNMT, PTPRE, CDC25C, DLX4, CERCAM, RAG1, PDLIM1, SPIB, GDF15, HAUS7, LRRC19, MAPK10, WDR11, FBN2, SIX6,
FBXL7, FCER2, TSLIG3A, AMHR2, TOX, UBE2W, CTSW, RSF1, SLC15A1, PCDHA9, MYL2, ARHGAP28, RBM48, LLPH, SLC26A9, PIN4, DKK3, STON1, HSD17B6, MYLIP, LYG1, HCAR1, RDM1, TRPA1, LGALS4,
TMEM240, SYT1, ALG14, SLC8B1, OR9A2, MS4A3, CYP2F1, RNF111, C9orf43, CCIN, SHOC1, OR1B1, GZF1, TNFSF15, CD34, WNT10A, TRMT44, ATP7A, TNFRSF14, TRIB2, CDH20, OR5AR1, EIF2B1, ABRAXAS1, SLAMF1,
LIPM, ZRANB3, LCN2, UPF3B, ASTL, EDN1, ANTXR1, FAT4, COMMD2, DLL4, ZBTB16, PLPP7, CENPB, POP4, PRRG4, TNFRSF13C, ZNF496, IREB2, PHAF1, PFAS, ARHGAP29, C1QB, TMEM82, CPLX3, CEP57L1,
GLI3, AKAP3, FBXL5, SLC39A11, EIF2AK4, RNF216, METTL6, RIC1, TLE4, TMEM44, IL18R1, NR3C2, ARL13A, MRGPRX1, LIPN, PAOX, DMRT2, ERBIN, GPR161, TMOD4, FANCB, CCNYL1, DUSP13B, RAI14, PIK3R5,
NUP160, GLIS1, CDH7, CDH1, IL7R, NPM3, CCDC25, WNT5B, GPR146, CCND3, SLC22A6, POLR2C, RXFP1, KIAA1217, SLAMF6, PRKCE, RNF207, NR0B2, GYS2, ABCA12, PAPLN, ITGA5, LOC102723903, DLGAP1, HOXC10,
ARFIP2, PPP1R12A, COL5A1, NEUROD6, PPP1R35, RBL1, CDK2, HGF, ANKRD53, AAMDC, OSER1, PAWR, ZPLD1, IL20RB, COL23A1, CPXM2, KHDRBS3, OR11L1, HOXD13, RELL1, SEPHS1, MAN1C1, SLC39A8, DSC3, CCL24,
PGM2, TSPO2, SCAF11, KIAA0825, SLC16A12, CDCA3, PILRB, C1S, SAA2-SAA4, DUT, ZSCAN10, CEMIP, CCN1, LMO4, UBA1, MAPK1, POLR1H, E2F1, ANKRD27, IGFBP4, CD93, TGM4, ITGB7, THBD, MSRB2,
INHBE, ABCB6, ARSK, EFCAB6, AK2, FREM2, LRIG3, ORC1, TGS1, MAGEB18, NSL1, GPR33, NEU3, H2BC4, FGD5, GNG12, MFSD2B, NCALD, KIF22, SCAMP5, ROBO3, NRXN1, B3GALT2, LCT, RARG,
RLN3, HPSE, GPR162, ATAD2, PPARA, PRRT3, KIF15, GRAMD1B, IFITM3, MAN2A1, S100G, MED9, FGR, AFAP1, ZNF558, CDS1, TRHDE, CYB561, B3GALT1, SCN2A, CSF2RA, MTERF2, RNF24, TYK2, GNRHR,
CLU, CBX1, SLC25A45, TUBE1, ZMIZ2, IER5, DCAF6, MRPL11, C6orf163, ABRA, CHST9, GXYLT2, GATD1, DNAI1, REM1, NET1, TATDN2, SERPINB12, HGD, IGSF9B, SLC6A12, BPIFB2, PARP12, OR13D1, ENTPD1,
ZBTB11, SINHCAF, CREB5, SATB1, CBR3, SLC35A1, NDST3, PPP1R18, COL12A1, ASAP1, NR1H3, ADAM29, CDC25B, MYH4, MRNIP, MOCS3, BMPER, SEPTIN6, PKNOX2, IKZF5, GALNT9, BTLA, GDAP1L1, NXPE2, C7,
HPX, CXorf66, C8orf74, NRM, ACSM2A, PCDHA7, ADD1, TMEM267, ATP1B1, GADD45B, PLXNA3, SLC17A4, LRRC39, CCL4, CDCA5, PEX10, RGN, BST1, EFEMP1, DOC2A, GMNC, MGRN1, IL21, PLCL2, VSIG4,
BCLAF3, STAC2, CPA4, CCDC73, TASOR, PHF10, ABCC4, PRKAG3, RHBG, ZNF471, DYDC1, AHRR, NTSR2, KLHL27, EI24, CAPN13, CTRB2, ELOVL7, FBLN1, OSMR, H2AC4, TWF2, LDB2, AIPL1, NEDD9,
PACS1, ZNRF4, BARX1, CPB2, ALKBH4, MARVELD1, TBC1D24, YPEL3, HP, F8, SHB, CPED1, SPHK2, PKD2, LOC100132146, TESMIN, OR3A3, TBCCD1, NIBAN2, DHH, OR4D5, ALX3, CWF19L2, SEMA4C, MAFB,
NUDT4, NMI, SMNDC1, ETV2, C6orf120, USP36, SMOC1, PCDHA12, ARFIP1, NFIX, FHIP1A, TBCE, BEND7, TSACC, FEZF2, RAD51D, TMEM200A, PSD3, BTG2, SLC24A1, CCN2, MLIP, HIGD1C, CORT, RPGRIP1,
USP51, SVOPL, AEBP1, NUP35, SLC30A8, GATA3, ABCG8, HTR5A, CLSTN2, HLF, IL17D, CCNC, RHCG, MRPL1, CHMP2B, CARD11, TAAR9, SUN5, SRP68, SLC25A20, ZNF239, COL13A1, PCDHA3, SLC1A2, RGS12,
HP1BP3, CNTN3, EGFR, LRG1, OSR1, PPP1R14D, GALR3

Low expression (477):
GKAP1, QTGAL, ZC2HC1C, KATNBL1, PDK4, KCNG2, SIGLEC9, CNGA2, RPP30, RPP21, HAUS4, MMP7, PLG, SPN, CDH4, ZNF503, C2orf68, MREG, SPRYD4, DACH2, CMC2, ABCC6, CXCL10, LRRC61, UBE2T,
CD5L, TMEM260, RADIL, SLC17A2, TMCC2, ENOX2, CNTLN, AKR1B10, LMCD1, ITGB1BP1, KERA, ZNF521, HACD4, PLA2G4F, ADAMTS5, FGF19, MCUR1, BIRC5, USP8, APOL6, EVX1, RIOK1, DMRT3, SYNC, TAS2R16,
HPCAL1, METTL15, DMBT1, PKD2L2, NDUFAF1, LMX1B, HEBP2, VSIG8, TRMT1L, EMILIN3, VAV1, CFAP54, PRRC2C, GRHL2, LYPLAL1, XPC, SLC38A7, ADGRF1, FHAD1, RALA, GPR180, ZBTB7C, ZC3H8, C10orf88, GTF3C5,
LSM3, EMCN, HMGA1, KRTCAP2, FUT4, TAS2R38, EIF2B3, NCF4, RNF223, GARIN5A, NAA80, GIMAP4, DPH6, ARRDC2, INSL5, MUSK, PIGF, NIPAL4, C16orf54, CDR2, BACE2, ZNF217, EIF3F, KDM5D, LRRC43,
AURKB, EARS2, LGR5, SRBD1, TADA2B, SLC22A24, TCF15, LSM10, EHHADH, ACTL6A, ERICH3, DPH7, DCK, ZKSCAN8, CHST4, E4F1, LSM2, RASSF6, AGPS, KCTD21, SFRP2, LRCH1, SAXO4, TRIM24, ASCC2,
CASP8AP2, MED19, BCL2, IQCH, TLX2, STAT2, DDX11, ZMPSTE24, DHRS13, ACACB, ALPG, PLK3, ORAI1, PDZD7, NUDT7, SPATA7, MAP3K19, SMPD2, TPP2, SHQ1, SPRTN, FKBP11, RRAD, DERA, MCM9,
SCRIB, ATP6AP1, RHBDF2, HOXB13, BBOX1, TAFA5, MYCBPAP, MCM4, POLDIP3, HAUS2, GSTCD, NHS, MIA2, BORA, FAT1, RAB37, HLCS, MMP1, NAT10, MPZL3, ENO4, CCT4, ADAM11, MSH4, AKAP8,
EFL1, CDKL1, GLMP, FGGY, LZIC, SLC38A10, DDB2, BLTP2, GPR107, ETFDH, RFXANK, LRRN4CL, CUL7, NMB, BBS7, TOMM40, LAT2, POLR2B, AGFG2, WEE2, MPEG1, MRPS25, CAPN5, COL2A1, DUSP28,
RAB44, ATAD2B, B3GAT3, SKIC3, ANKRD6, SNX8, DRAM1, MESD, DPM3, NKAIN2, CYB561D2, AP4M1, HAT1, RPS6KA6, DSC1, DERL3, NSUN4, PHOX2A, CBLN4, MAPKAP1, SOX5, LIN9, SRMS, UFD1, TBC1D10C,
TYW3, NUCB1, FAM216B, TICRR, ELOF1, SERPINF2, DCT, VSX2, DNAJC16, ZFAND2A, HAUS8, EFHC2, TONSL, RTL5, DDX3Y, ADAMTSL2, AP3S2, LYZL4, LRRC27, TAS2R60, TNN, DYDC2, ABT1, THBS3, KPNA2,
PHB1, NCAPG2, TOP3B, SLC35D2, FAM76B, NUDT1, STK10, PIK3AP1, ZNF652, CARD9, IL5, CREB3L1, YTHDC1, GALNT1, KCP, PALS1, EPPK1, CLEC1B, SHLD1, UPK1B, LGALS8, NANOG, ODF2L, ART3, METTL21A,
GEMIN5, ABCA7, CD300C, SH2B2, LENEP, ADAMTS13, NHLH2, HPSE2, KPNA7, MSX2, DCAF10, CCNE1, TMED3, ZNF618, F5, EIF4ENIF1, DNAJB7, MRPL19, NOP9, STX17, UFSP1, TBC1D31, GAS2L1, TMTC1, FABP5,
CEP162, UBLCP1, NAT1, TFPI, GASK1A, CENPH, INTS2, BRI3, SPAG6, PYCR2, CD19, EXOG, IRF8, MYH10, PAPPA2, UTS2R, FASTKD2, MMP15, OR4M1, MYOM3, PLPP4, UTP18, GNB3, AP1AR, TAS2R10,
C2orf42, FOXN2, DNMT3B, SPEF1, TLE2, CAPZA1, MRPS2, PGRMC2, SUPT3H, TBX2, VPS4B, C4orf33, GATAD1, RHOV, DDX10, DMRTA1, ZDHHC4, IDH2, PID1, AGRN, ANKRD2, GUCD1, HMGCLL1, TBCD, THNSL2,
KIF3A, KPRP, ENDOU, FFAR4, IGF1, TBXAS1, MSH2, GPX2, GYS1, CLK2, MRPL13, LOXL3, FMNL3, ELF2, OR13C8, BRAT1, ME2, TMEM120B, MRPL54, ATG9B, LDHD, VWA3A, FBLN7, ADAMTS19, BRICD5,
DRC10, ASPM, TBX15, CRYBG2, TRPM5, FANCI, SLC25A31, ACVR1C, CRTAM, MIF, FAM170B, XIRP2, CIB4, FOLR2, EIF3D, PARP16, CFAP43, SOS1, ADAD2, ESRP1, C12orf60, UBE2O, GTF2IRD1, ARMC3, NFATC1,
CABLES1, WDR55, SPRY1, VPS11, CCNDBP1, UCN3, MBIP, NPEPL1, SLC67A2, ERI2, CYTH2, CFAP58, MRPS11, CPN1, MRPS28, IFT52, ITGAM, C20orf173, CASP2, BRD10, ACVR2B, MAPK8IP1, GREM1, DDX3X, PCDHB5,
SMYD3, HYPK, FASTKD4, DENND2C, MARCHF11, APBB2, INIP, PREPL, CDHR3, GRPEL2, HLX, ERCC8, TNFRSF10A, UGT2B28, MARCO, NOC3L, SEMA5B, XRN1, ADPRH, TRPM6, XKR8, TAPBPL, OOEP, OR6K2, ZNF407,
SLC4A8, SNX6, THUMPD2, EMG1, NEK5, RANBP17, MICALL2, RCBTB2, PLA2G6, MTHFD1L, TMEM185A, TRIP11, SUV39H2, SPATC1L, BDKRB2, MFN2, ACTR5, TRAF7, SRD5A3, CLDN6, THEM4, GHDC, RTRAF, C1QL4, PRKCA,
SCTR, SMURF2
